Organism: Drosophila melanogaster
Source: Alliance of Genome Resources disease annotations
Evidence codes: IEA electronic annotation

Associated genes (1):
- LSm7 (Like Sm 7): implicated via orthology, IEA based on LSM7 (Hsa)

Disease: leukodystrophy and cerebellar atrophy
A leukodystrophy characterized by neurodevelopmental defects, leukodystrophy, and cerebellar atrophy that has material basis in homozygous or compound heterozygous mutation in the LSM7 gene on chromosome 19p13.
Identifier: DOID:0070800
Synonyms: LDCA
Parent terms: is a autosomal recessive disease; is a leukodystrophy; is a cerebellar disease; is a Neurodevelopmental Disorders
